Relations of Homo sapiens GRK5 in curated interaction databases, through Pathway Commons

GRK5 interacts with ABCF1 (BioGRID) [PMID 22952844]; ABI3BP (BioGRID) [PMID 22952844]; ACIN1 (BioGRID) [PMID 22952844]; ADRB2 (BioGRID/HPRD) [PMID 8662852, 8672451]; AFF4 (BioGRID) [PMID 22952844]; AGTR1 (BioGRID/HPRD) [PMID 8662816, 9211925]; AKT2 (BioGRID) [PMID 22952844]; ALYREF (BioGRID) [PMID 22952844]; ANKFY1 (BioGRID) [PMID 22952844]; AP2A1 (BioGRID) [PMID 22952844]; AP2A2 (BioGRID) [PMID 22952844]; AP3B1 (BioGRID) [PMID 22952844]; AP3D1 (BioGRID) [PMID 22952844]; AP3M1 (BioGRID) [PMID 22952844]; AP3M2 (BioGRID) [PMID 22952844]; ARF1 (BioGRID) [PMID 22952844]; ARF4 (BioGRID) [PMID 22952844]; ARRB1 (IntAct) [PMID 19661922]; ATG16L1 (BioGRID) [PMID 30196744]; AVPR1A (BioGRID/HPRD) [PMID 10858434]; AVPR1B (HPRD) [PMID 10858434]; AVPR2 (BioGRID/HPRD) [PMID 10858434]; BAZ1A (BioGRID) [PMID 22952844]; BCLAF1 (BioGRID) [PMID 22952844]; BCR (BioGRID) [PMID 22952844].
GRK5 interacts with BDKRB2 (HPRD) [PMID 11517230]; BMS1 (BioGRID) [PMID 22952844]; C1QBP (BioGRID) [PMID 22952844]; CABP1 (BioGRID) [PMID 10625670]; CALM1 (BioGRID) [PMID 9092566]; CALM2 (BioGRID) [PMID 9092566]; CALM3 (BioGRID) [PMID 9092566]; CALR (BioGRID) [PMID 22952844]; CAND2 (BioGRID) [PMID 22952844]; CAV1 (BioGRID/HPRD) [PMID 10085129]; CDC37 (BioGRID) [PMID 22952844]; CFL1 (BioGRID) [PMID 22952844]; CHRM2 (HPRD) [PMID 8288567]; CKAP5 (BioGRID) [PMID 22952844]; CLIC1 (BioGRID) [PMID 22952844]; COPS2 (BioGRID) [PMID 22952844]; COPS4 (BioGRID) [PMID 22952844]; COPS7A (BioGRID) [PMID 22952844]; CTDP1 (BioGRID) [PMID 22952844]; CUL4A (BioGRID) [PMID 22952844]; CUL4B (BioGRID) [PMID 22952844]; CWC22 (BioGRID) [PMID 22952844]; DAXX (BioGRID) [PMID 22952844]; DCAF5 (BioGRID) [PMID 22952844]; DDB1 (BioGRID) [PMID 22952844].
GRK5 interacts with DDB2 (BioGRID) [PMID 22952844]; DDX21 (BioGRID) [PMID 22952844]; DHX15 (BioGRID) [PMID 22952844]; DHX30 (BioGRID) [PMID 22952844]; DHX9 (BioGRID) [PMID 22952844]; DLGAP2 (HPRD) [PMID 11700307]; DLST (BioGRID) [PMID 22952844]; DOCK4 (BioGRID) [PMID 22952844]; EEF1A1 (BioGRID) [PMID 22952844]; EEF2 (BioGRID) [PMID 22952844]; EFTUD2 (BioGRID) [PMID 22952844]; EIF2S3 (BioGRID) [PMID 22952844]; EIF3A (BioGRID) [PMID 22952844]; EIF4A3 (BioGRID) [PMID 22952844]; FAM120A (BioGRID) [PMID 22952844]; FMNL2 (BioGRID) [PMID 22952844]; FRYL (BioGRID) [PMID 22952844]; FTSJ3 (BioGRID) [PMID 22952844]; GEMIN4 (BioGRID) [PMID 22952844]; GINS4 (BioGRID) [PMID 22952844]; GIT1 (HPRD) [PMID 9826657]; GLG1 (BioGRID) [PMID 22952844]; GOT1L1 (BioGRID) [PMID 22952844]; GRK6 (IntAct/BioGRID) [PMID 28514442]; GRWD1 (BioGRID) [PMID 22952844].
GRK5 interacts with GYS1 (BioGRID) [PMID 22952844]; HADHB (BioGRID) [PMID 22952844]; HDAC6 (BioGRID) [PMID 22952844]; HNRNPU (BioGRID) [PMID 22952844]; HSP90AA1 (BioGRID) [PMID 22952844]; HSP90AB1 (BioGRID) [PMID 22952844]; HSPA4 (BioGRID) [PMID 22952844]; ILF3 (BioGRID) [PMID 22952844]; JUP (BioGRID) [PMID 22952844]; KANK1 (BioGRID) [PMID 22952844]; KANK2 (BioGRID) [PMID 22952844]; KCMF1 (BioGRID) [PMID 22952844]; KCTD5 (BioGRID) [PMID 22952844]; KPNB1 (BioGRID) [PMID 22952844]; LARP1 (BioGRID) [PMID 22952844]; LRPPRC (BioGRID) [PMID 22952844]; LYAR (BioGRID) [PMID 22952844]; LYZ (BioGRID) [PMID 22952844]; MADD (BioGRID) [PMID 22952844]; MAEA (BioGRID) [PMID 22952844]; MAP4 (BioGRID) [PMID 22952844]; MAP4K4 (BioGRID) [PMID 22952844]; MAT2A (BioGRID) [PMID 22952844]; MMS19 (BioGRID) [PMID 22952844]; MOV10 (BioGRID) [PMID 22658674].
GRK5 interacts with MRPS27 (BioGRID) [PMID 22952844]; MRTO4 (BioGRID) [PMID 22952844]; MTREX (BioGRID) [PMID 22952844]; MYBBP1A (BioGRID) [PMID 22952844]; MYCN (BioGRID) [PMID 22952844]; MYH10 (BioGRID) [PMID 22952844]; MYH9 (BioGRID) [PMID 22952844]; MYO1C (BioGRID) [PMID 22952844]; MYO9B (BioGRID) [PMID 22952844]; NAF1 (BioGRID) [PMID 22952844]; NAT10 (BioGRID) [PMID 22952844]; NCBP1 (BioGRID) [PMID 22952844]; NCL (BioGRID) [PMID 22952844]; NFIB (BioGRID) [PMID 22952844]; NFKBIA (IntAct/DIP) [PMID 19008357]; NOLC1 (BioGRID) [PMID 22952844]; NR2F1 (BioGRID) [PMID 22952844]; NXF1 (BioGRID) [PMID 22658674]; OLA1 (BioGRID) [PMID 22952844]; OTUD4 (BioGRID) [PMID 22952844]; PIP (BioGRID) [PMID 22952844]; PIP4K2A (BioGRID) [PMID 22952844]; PNN (BioGRID) [PMID 22952844]; PNPLA6 (BioGRID) [PMID 22952844]; PPFIBP1 (BioGRID) [PMID 22952844].
GRK5 interacts with PPIG (BioGRID) [PMID 22952844]; PPP2R2A (BioGRID) [PMID 22952844]; PPP6R3 (BioGRID) [PMID 22952844]; PRKDC (BioGRID) [PMID 22952844]; PSMC1 (BioGRID) [PMID 22952844]; PSMC2 (BioGRID) [PMID 22952844]; PSMC6 (BioGRID) [PMID 22952844]; PSMD11 (BioGRID) [PMID 22952844]; PSMD2 (BioGRID) [PMID 22952844]; RAB11FIP5 (BioGRID) [PMID 22952844]; RANBP9 (BioGRID) [PMID 22952844]; RBMS1 (BioGRID) [PMID 22952844]; RBX1 (BioGRID) [PMID 22952844]; RCVRN (BioGRID/HPRD) [PMID 12507501]; RHO (BioGRID/HPRD) [PMID 8144599, 8288567]; RPL3 (BioGRID) [PMID 22952844]; RPL4 (BioGRID) [PMID 22952844]; RUVBL1 (BioGRID) [PMID 22952844]; SAP18 (BioGRID) [PMID 22952844]; SIN3A (BioGRID) [PMID 22952844]; SKP1 (BioGRID) [PMID 22952844]; SMARCA1 (BioGRID) [PMID 22952844]; SNCA (BioGRID/HPRD) [PMID 10617630, 10852916]; SNCB (BioGRID/HPRD) [PMID 10852916]; SNCG (BioGRID/HPRD) [PMID 10852916].
GRK5 interacts with SPATA31A7 (BioGRID) [PMID 22952844]; SPIN1 (BioGRID) [PMID 22952844]; SPIN3 (BioGRID) [PMID 22952844]; SPTAN1 (BioGRID) [PMID 22952844]; SPTBN1 (BioGRID) [PMID 22952844]; SRPK1 (BioGRID) [PMID 22952844]; SRRM1 (BioGRID) [PMID 22952844]; SRRM2 (BioGRID) [PMID 22952844]; SRSF1 (BioGRID) [PMID 22952844]; STK38 (BioGRID) [PMID 22952844]; TAB1 (BioGRID) [PMID 22952844]; TACR1 (BioGRID/HPRD) [PMID 12067742]; TBL2 (BioGRID) [PMID 22952844]; TBXA2R (BioGRID/HPRD) [PMID 11504827]; TCOF1 (BioGRID) [PMID 22952844]; TNFAIP8L1 (BioGRID) [PMID 22952844]; TOP3B (BioGRID) [PMID 35748872]; TOR4A (BioGRID) [PMID 22952844]; TUFM (BioGRID) [PMID 22952844]; U2SURP (BioGRID) [PMID 22952844]; UBE2O (BioGRID) [PMID 22952844]; UBTF (BioGRID) [PMID 22952844]; USP15 (BioGRID) [PMID 22952844]; USP47 (BioGRID) [PMID 22952844]; USP9X (BioGRID) [PMID 22952844].
GRK5 interacts with WDR12 (BioGRID) [PMID 22952844]; WDR82 (BioGRID) [PMID 22952844]; XRCC5 (BioGRID) [PMID 22952844]; YWHAB (BioGRID) [PMID 22952844]; YWHAG (BioGRID) [PMID 22952844]; YWHAQ (BioGRID) [PMID 22952844]; YWHAZ (BioGRID) [PMID 22952844].